Gene set: Atransferrinemia
Species: Homo sapiens
Database: Harmonizome dataset DISEASES Text-mining Gene-Disease Association Evidence Scores 2025
Description: OMIM mapping confirmed by DO. [SN]. (Human Disease Ontology, DOID_0050649)
Set type: disease
Association: gene-disease associations from automated text-mining of biomedical literature
Measurement: association by text-mining

Genes (69):
TFR2, HJV, HFE, HAMP, SLC11A2, SLC40A1, TFRC, SLC39A14, TMPRSS6, HEPH, SCARA5, SLC48A1, CYBRD1, STEAP3, HPX, SFXN4, ALAS2, SLC25A28, SFXN3, BCS1L, CP, COQ5, BMP6, SLC25A37, A1CF,
ABCB7, ACO1, REPIN1, IREB2, ABCA6, FBXL5, FTH1, PCBP1, SPRTN, SEC16A, ACBD3, FTL, TF, DNAJC13, PCBP2, SLC25A39, NCOA4, FLVCR1, EPO, PANK2, C9, JMJD1C, STEAP1, SLC25A38, SLC39A8,
LTF, CIAO2A, HP, FXN, WIPI1, TXNDC9, F13A1, ABCB10, MTF1, CDC14B, ACO2, MAN1A1, SLC22A17, SFXN5, EPOR, ALAS1, GDF15, CDC14A, CDC42BPA
